SEMA5A
Homo sapiens, Harmonizome dataset Pathway Commons Protein-Protein Interactions

sema domain, seven thrombospondin repeats (type 1 and type 1-like), transmembrane domain (TM) and short cytoplasmic domain, (semaphorin) 5A. This gene belongs to the semaphorin gene family that encodes membrane proteins containing a semaphorin domain and several thrombospondin type-1 repeats. Members of this family are involved in axonal guidance during neural development. This gene has been implicated as an autism susceptibility gene.[provided by RefSeq, Jan 2010] (NCBI Entrez Gene Database, 9037)

Link: http://www.ncbi.nlm.nih.gov/gene/9037
Set type: interacting protein
Association: protein-protein associations from low-throughput or high-throughput protein-protein interaction data
Measurement: association by data aggregation

Genes (3):
B3GLCT, POFUT2, UBC
